Organism: Homo sapiens
Source: Enrichr library ProteomicsDB 2020
Set type: proteins with high abundance in a cell line or tissue by mass spectrometry
Resource: https://www.proteomicsdb.org/

Genes (203):
CBX6 IFT20 EFHD2 SEPTIN2 RGL2 TPM4 GLRX3 MYO5C IRS2 POLI TCEA3 SNX14 EIF3I HSPB6 TNRC6C RBMS1 SHKBP1 CLIC4 RIN1 LPP PGAM1 HDGF ANLN MATN2 HCFC2
YWHAZ COPZ2 CFL1 USP40 CCP110 DGKH RNASET2 CCDC33 TGFBI PLIN2 CASP8 PDCD5 KDM6A TNC CUTA ZBTB2 LOXL2 SEPTIN10 CRYAB PIAS2 LDHA MEMO1 FHL2 NDRG1 PPP1R35
CDR2L AKT1S1 HSPB8 ZFP36L1 C11orf68 CAPG FAM114A1 SREBF2 PRKAG2 TFPI2 CSTB SAMD4A STK25 CYRIA SYNPO SORBS3 TPCN1 FCER1G CTIF ANKRD16 MANSC1 EIF6 PHF12 RAB11FIP5 ARHGAP31
ZYX KIF1B COL4A1 CNN3 SPC25 TBX3 LUZP1 KLC2 PEG10 TNS1 KANK2 TGM2 LGALS1 ACTN1 FN1 FOSL2 TBL1X FIG4 VIM CHN1 NDRG3 NNMT RASSF7 PARVA IGFBP3
NRP2 NDEL1 ARHGAP29 ABLIM3 EIF4H CTHRC1 BARD1 HNF1B TMSB10 AHSA1 LATS1 FOXJ2 BID TNRC18 KIAA1671 ERC1 SH3RF1 SIK2 SRGAP1 NFIX DCAF5 RIPK2 LYST PLCB4 RALGPS2
R3HCC1L ITGB8 ARHGEF40 CMPK1 FAAP100 NEFL DCLK1 EIF5A2 WWC3 KHDRBS3 PDLIM7 CLIC1 FBXO11 TP53BP2 GTF2IRD1 SAMD4B EVI5 TTL PSAP MYO5A GYS1 VCAN CSRP2 SIX5 FILIP1L
SVIL COBLL1 IL18R1 HOMER3 AKR1B1 RILPL1 PLAU BRMS1 REST EIF2S3 BCOR ADAT1 RBM3 ARHGAP39 LMTK2 BAG3 CASZ1 SCRN3 DDX39A NUDCD1 OSBPL6 HSPA12A MSRB3 FOXO3 MPLKIP
CSPP1 PRPF18 TTC21B CDV3 OLA1 RELB PCGF5 CAPZA2 PLXNA2 NAP1L1 FKBP1A PPP2R3A TMCO4 TRIM16 CBR3 CTSZ HTRA1 OPTN CDK18 UBQLN2 ADAMTS1 PTPN14 ENO2 PAPSS2 FAIM
HS2ST1 SPIRE1 RAPH1

Set: Renal RXF-393 BTO:0004207 RXF393 NCI60
